Relations of Homo sapiens CYB5D2 in MSigDB transcription factor motif sets, through Pathway Commons

CYB5D2 has its expression controlled by E4F1; ELK1; LEF1; LMO2; MEIS1; PAX3; SP1; YY1.